# GO0033762 response to glucagon stimulus

Organism: Homo sapiens
Source: miEAA, miRWalk GO mature

microRNAs (14):
hsa-miR-103a-3p, hsa-miR-124-3p, hsa-miR-130b-3p, hsa-miR-16-5p, hsa-miR-17-5p, hsa-miR-192-5p, hsa-miR-215-5p, hsa-miR-26b-5p, hsa-miR-34a-5p, hsa-miR-615-3p, hsa-miR-877-3p, hsa-miR-877-5p, hsa-miR-93-5p, hsa-miR-98-5p
